Disease: Poisoning
Species: Homo sapiens
Database: Comparative Toxicogenomics Database
Identifier: MESH:D011041

Therapeutic target genes (6):
- ABCB1 (ATP binding cassette subfamily B member 1): PMID 23562926
- BCHE (butyrylcholinesterase): PMID 20176007, 20513442, 21620937, 21683774, 29183815
- CSF3 (colony stimulating factor 3): PMID 15727166
- EPO (erythropoietin): PMID 15727166
- GCG (glucagon): PMID 7629900
- SLC22A2 (solute carrier family 22 member 2): PMID 22525860

Marker or mechanism genes (10):
- ACHE (acetylcholinesterase (Yt blood group)): PMID 17098105
- XIRP1 (xin actin binding repeat containing 1): PMID 21964422
- HAND1 (heart and neural crest derivatives expressed 1): PMID 21964422
- PRKDC (protein kinase, DNA-activated, catalytic subunit): PMID 20036648
- ALB (albumin): PMID 10511253
- GSK3B (glycogen synthase kinase 3 beta): PMID 22975441
- CDKN2A (cyclin dependent kinase inhibitor 2A): PMID 20044985
- CST3 (cystatin C): PMID 22525860
- CDKN2B (cyclin dependent kinase inhibitor 2B): PMID 20044985
- CYP4F3 (cytochrome P450 family 4 subfamily F member 3): PMID 20036648
